Relations of Homo sapiens TCP11L1 in MSigDB transcription factor motif sets, through Pathway Commons

TCP11L1 has its expression controlled by FOXF2.